Organism: Homo sapiens
Source: Harmonizome dataset HMDB Metabolites of Enzymes
Set type: metabolite
Association: protein-metabolite associations by manual literature curation
Measurement: association by literature curation

Genes (34):
- APOA1 (apolipoprotein A1)
- APOA4 (apolipoprotein A4)
- APOA5 (apolipoprotein A5)
- APOB (apolipoprotein B)
- APOC3 (apolipoprotein C3)
- APOE (apolipoprotein E)
- CD36 (CD36 molecule (CD36 blood group))
- CEL (carboxyl ester lipase)
- CES1 (carboxylesterase 1)
- CETP (cholesteryl ester transfer protein)
- CPT1A (carnitine palmitoyltransferase 1A)
- CPT1B (carnitine palmitoyltransferase 1B)
- CPT2 (carnitine palmitoyltransferase 2)
- DGAT1 (diacylglycerol O-acyltransferase 1)
- DGAT2 (diacylglycerol O-acyltransferase 2)
- LIPA (lipase A, lysosomal acid type)
- LIPC (lipase C, hepatic type)
- LIPE (lipase E, hormone sensitive type)
- LIPF (lipase F, gastric type)
- LIPG (lipase G, endothelial type)
- LPL (lipoprotein lipase)
- MGLL (monoglyceride lipase)
- MOGAT1 (monoacylglycerol O-acyltransferase 1)
- MOGAT2 (monoacylglycerol O-acyltransferase 2)
- MOGAT3 (monoacylglycerol O-acyltransferase 3)
- MTTP (microsomal triglyceride transfer protein)
- P4HB (prolyl 4-hydroxylase subunit beta)
- PLB1 (phospholipase B1)
- PNLIP (pancreatic lipase)
- PNLIPRP1 (pancreatic lipase related protein 1)
- PNLIPRP2 (pancreatic lipase related protein 2 (gene/pseudogene))
- PNPLA3 (patatin like domain 3, 1-acylglycerol-3-phosphate O-acyltransferase)
- PNPLA4 (patatin like domain 4, phospholipase and triacylglycerol lipase)
- SLC27A1 (solute carrier family 27 member 1)

Set: TG(20:4(5Z,8Z,11Z,14Z)/18:4(6Z,9Z,12Z,15Z)/22:2(13Z,16Z))
Link: http://www.hmdb.ca/metabolites/HMDB54277
